Organism: Homo sapiens
Source: Harmonizome dataset TargetScan Predicted Nonconserved microRNA Targets
Set type: microRNA
Association: target gene-microRNA associations predicted using nonconserved miRNA seed sequences
Measurement: association by computational motif search

Genes (532):
PHTF2, BNIP3, MTRF1, MED7, ASAH2, GSKIP, MAPDA, HHLA2, DSCC1, ASAH2B, MFSD8, PCGF1, CUTC, SMIM19, DDX54, KRTAP4-1, FADD, C6orf118, FAAP24, ALOX12, VEPH1, DNER, SHCBP1, DMXL1, PANX1,
SARNP, NAA15, TRIM24, SMNDC1, ZNF677, SERF1A, SERF1B, UPK1B, ZMYND11, SIRT4, CPED1, ZNF214, GCG, BAZ1A, ETFA, MTRR, NFATC3, ZCCHC12, MLF1, CREBZF, MRPL22, EPPIN, CDCA3, RAD51AP1, MC2R,
VEZT, RASGRP1, PPIL6, CARINH, ALG13, PUS7, SLCO3A1, POLR1C, ARHGAP5, PSMA5, HLA-DOA, PDLIM5, SOAT1, FBXO3, HADH, YWHAH, GET4, MRAP2, TMEM128, FAM89A, SNRPD3, BHLHE41, PDPR, MBIP, LRRC66,
FGB, OGN, MCOLN2, PPHLN1, LEPR, PRAMEF19, KLF5, KIN, TSLIG1, SPATA31D4, SPATA31D3, ATP11A, RBM7, EDEM1, ZWILCH, PHOSPHO1, CCDC17, ZNF813, ZNF705A, IL1RAP, ZNF670, FRRS1L, LOC391003, GNA13, TMEM98,
IFIT2, BKGD, NOD2, DPY30, RPGR, RTP1, DBR1, HOXA5, PPM1A, DRC11, LOC81691, INSM2, ZNF705D, STK26, BLOC1S5, SP100, MRPL35, TXNIP, PLPPR1, MORC3, QKI, BBS5, ZBTB21, RNF138, DIP2C,
TIGAR, FMN1, FGL1, SYT1, TMEM230, NAT1, EYA1, MARK1, WDR19, GLIPR2, TPH1, DYNC2H1, ZNF780A, GJB4, ANGEL1, RFESD, SEMA3A, NIP7, MAGI3, LPL, XRCC4, SLC46A2, CYP1A2, LOC100132146, USP25,
GPRASP1, RBP7, CDIN1, NCBP1, LAMP2, AGBL4, TPM1, OLFM3, DDX42, GOPC, SNX4, SYTL4, IL12B, UTY, MPPED2, MTMR6, FBXO45, LOC100506688, ARHGAP28, WNT10B, HNRNPF, C1QTNF9, SLC9A2, BNC1, EPB41L4B,
TRPC5, MT2A, KLHL14, CEP120, PICALM, KBTBD3, ZNF449, IDI2, CLPX, JMJD4, AEN, MRPS18B, GABRA5, EMB, ZNF22, JAK2, WDR47, TASOR2, EOGT, GPD2, SKA1, MUC2, DIPK1B, ITGA4, XBP1,
TCAIM, PPM1B, COX11, MCMDC2, TRIM52, ZMYM5, MANBA, MSL1, SERINC3, ASB5, SMAD9, STAT4, EIF2D, NIN, CDK5RAP1, TVP23A, SUB1, HLTF, OTUD6B, PUSL1, RGS10, TDG, SDHA, EIF3J, CLK1,
LYSMD4, GOLM1, VCF2, C15orf61, PRSS16, ZFP90, MAGEB1, EPCIP, ZNF267, COL24A1, METAP2, ZNF223, C5orf15, LRATD2, SEPSECS, PEX12, RASSF10, CCPG1, IFNW1, CDCA7, SLC16A14, TTPA, UTP14C, PROSER2, PNN,
CGA, SYN3, CANT1, SPIN4, OAZ2, ATP2C1, ATG2B, TEX56P, ZRANB2, SOWAHA, POLR1B, TLCD5, MAST4, RDH12, TMEM217, MTFMT, AZIN1, FBXL14, CEP85, SPATA18, NR2C2, SPRYD4, KMT2E, BPNT1, ST7,
VXN, TMEM100, TMED6, EXO1, MYOF, PFKM, CREG1, LAIR1, LTB4R, GLRX, LAPTM4A, DNAI7, VHL, MPZL2, KRI1, PRR34, TTC14, RAD51, PPP1R9A, TAF7, RBM45, CENPN, IL31RA, STIL, RHOBTB1,
MIB1, BNIP5, NDUFS1, FBXW11, RRN3, ENAH, BAALC, KITLG, CYTIP, ELOC, YOD1, SLC39A8, RIMKLB, HDAC9, SLC5A3, SREK1, GCM2, ADH5, MBOAT1, LARS1, SLC17A6, MXD1, RNPC3, ADGRV1, TPR,
MAPT, DCK, IL5RA, CBX3, DNAJC15, STRIP2, CX3CR1, CASP3, IRAK3, SORCS2, TRMT10A, CDKL3, HLA-DPA1, COQ5, PDIK1L, NR3C2, ATP5PB, RNASET2, NCOR1, SYNCRIP, TMEM144, PCNP, SLC10A7, ZNF367, INA,
SLC2A12, DISC1, B4GALT4, GCNT4, APTX, CFAP97, MRO, MTPAP, SMLR1, DMAC2, SLC22A12, HOXD1, CLEC12B, UTP23, RBM41, CREB3L2, ZNF671, TNFRSF17, GPR174, ELAC1, KANK1, RNF141, ORC5, SYNE1, SEPTIN2,
LRIT1, ZNF425, ARL2BP, PXK, DTX3L, ZNF343, BHMT, GPCPD1, LINC02874, PPP2R3A, CCDC149, DYNC1I2, ABCF1, PNRC2, TNFRSF9, CDV3, YPEL2, SNTB1, HASPIN, DAG1, PABIR3, VSIG4, PLS1, PHB1, KCNV1,
PLEKHG7, TMEM39A, UTP6, GLUD1, IGSF1, RBM25, FCRL4, BCL2L11, CMTM3, LDHAL6A, RPS6KC1, ACBD3, RBMS2, VSIG10, MLIP, NBPF4, MAP1LC3B2, WDR62, GRTP1, TC2N, PACRG, TMEM33, TMEM255A, TATDN2, ELAPOR2,
ICE1, SPINK5, LIX1L, JAM3, OAS2, ATP13A3, KIF14, ZNF281, WARS1, VIPR1, ARHGEF26, ST8SIA4, TMSB15A, DBF4, C12orf76, PPP1R12B, NT5C2, PRTFDC1, TOMM34, CD274, RIOK3, LRPPRC, RO60, MEGF9, TPM3,
SRPRA, RASGRF1, WLS, PDE6A, XAGE3, VPS8, HECTD2, ASPH, DUSP4, ZNF107, XRCC5, ZNF345, ZNF146, LAMC1, MTNAP1, MITF, RAPH1, RIPPLY3, STAT3, CDS2, ANOS1, IRF2BP2, ZNF280B, RBMXL1, PATE3,
TAF5, FJX1, SEC22C, HHIPL1, BTBD1, MRTO4, VIRMA, PARD3, TMPO, CISD2, C1RL, NFATC2IP, CD74, TMCO1, ITPRID1, PRSS35, FLJ44635, TRIM42, PDE4DIP, ADSS2, SLC30A7, FBXW8, LDB2, SMARCA5, AK2,
SDR9C7, SLC15A5, IPO7, ALDH6A1, SCLY, TMEM123, KICS2, CAMK2D, CHRNA3, ZNF33A, IRX2, JMY, CHEK1, PGGHG, AGGF1, HKDC1, NELL2, NCAPD3, PTGFRN, DIPK1A, ATP9A, NCBP3, PRKCG, ARHGAP22, CMTR2,
GATA2, NRP1, TPCN2, AIMP1, DCTN5, OCEL1, CCDC25

Gene set: hsa-miR-320d
Link: http://www.targetscan.org/cgi-bin/targetscan/vert_70/targetscan.cgi?mirg=hsa-miR-320d
